GO term: exopeptidase activity
Species: Saccharomyces cerevisiae S288C
Database: Gene Ontology annotations
Description: Catalysis of the hydrolysis of a peptide bond not more than three residues from the N- or C-terminus of a polypeptide chain, in a reaction that requires a free N-terminal amino group, C-terminal carboxyl group or both.
Identifier: GO:0008238
Parent terms: is a peptidase activity
Child terms with annotated genes: aminopeptidase activity (15); carboxypeptidase activity (10); metalloexopeptidase activity (17); dipeptidyl-peptidase activity (3); dipeptidase activity (1); cysteine-type exopeptidase activity (3); serine-type exopeptidase activity (3)
Aspect: molecular function
Evidence codes: IEA electronic annotation

Genes annotated directly (2):
- DAP2 (dipeptidyl aminopeptidase): enables, IEA
- STE13 (Ste13p): enables, IEA

Further genes annotated to more specific terms (27):
- APE2 (metallo-aminopeptidase)
- TRE2 (putative zinc metalloprotease)
- KEX1 (serine-type carboxypeptidase)
- YDR415C (putative aminopeptidase)
- YFR006W (putative Xaa-Pro dipeptidase)
- ICP55 (aminopeptidase)
- PFF1 (Pff1p)
- APE3 (aminopeptidase Y)
- PRC1 (carboxypeptidase C PRC1)
- DUG1 (metallodipeptidase)
- YOL057W (dipeptidyl-peptidase III)
- CPS1 (Gly-Xaa carboxypeptidase)
- APE1 (metalloaminopeptidase APE1)
- FRA1 (aminopeptidase P)
- TRE1 (Tre1p)
- ATG42 (carboxypeptidase C)
- AAP1 (arginine/alanine aminopeptidase)
- LAP2 (bifunctional aminopeptidase/epoxide hydrolase)
- MIY3 (Miy3p)
- TMA108 (Tma108p)
- APE4 (aspartyl aminopeptidase)
- VPS70 (putative zinc metalloprotease)
- LAP3 (bleomycin hydrolase)
- MAP2 (methionine aminopeptidase)
- MIY2 (ubiquitinyl hydrolase 1)
- MAP1 (methionine aminopeptidase MAP1)
- YOL153C (pseudo)
